GO term: meiotic attachment of telomere to nuclear envelope
Species: Aspergillus nidulans FGSC A4
Database: Gene Ontology annotations
Description: The meiotic cell cycle process in which physical connections are formed between telomeric heterochromatin and the nuclear envelope, facilitating bouquet formation.
Identifier: GO:0070197
Parent terms: is a chromosome attachment to the nuclear envelope; is a meiotic cell cycle process; part of meiotic telomere tethering at nuclear periphery
Aspect: biological process
Evidence codes: IEA electronic annotation

Genes annotated directly (1):
- ANIA_00162 (KilA-N domain-containing protein): involved in, IEA
